Organism: Homo sapiens
Source: miEAA, NPInter precursor

microRNAs (8):
hsa-mir-107, hsa-mir-137, hsa-mir-181c, hsa-mir-181d, hsa-mir-320a, hsa-mir-411, hsa-mir-448, hsa-mir-6838

microRNA set: NONHSAG009769
